Set: PMC4679438 F3
Species: Homo sapiens
Database: Enrichr library PFOCR Pathways 2023
Study: PMC4679438
Set type: genes read from a pathway figure of a published paper
Resource: https://pfocr.wikipathways.org/

Genes (9):
- TSC1 (TSC complex subunit 1)
- RHEB (Ras homolog, mTORC1 binding)
- PDK1 (pyruvate dehydrogenase kinase 1)
- EIF4E (eukaryotic translation initiation factor 4E)
- RICTOR (RPTOR independent companion of MTOR complex 2)
- MLST8 (MTOR associated protein MLST8)
- TSC2 (TSC complex subunit 2)
- CAD (carbamoyl-phosphate synthetase 2, aspartate transcarbamylase, and dihydroorotase)
- MTOR (mechanistic target of rapamycin kinase)
